Organism: Sus scrofa
Source: Gene Ontology annotations
Aspect: molecular function
Evidence codes: IEA electronic annotation; ISS sequence or structural similarity

Genes annotated directly (3):
- AMBP (alpha-1-microglobulin/bikunin precursor): enables, ISS
- CHADL (chondroadherin like): enables, IEA
- TNXB (tenascin XB): enables, IEA

GO term: collagen fibril binding
Binding to a collagen fibril.
Identifier: GO:0098633
Parent terms: is a extracellular matrix binding
